Organism: Caenorhabditis elegans
Source: Alliance of Genome Resources disease annotations
Evidence codes: IEA electronic annotation

Associated genes (1):
- ufc-1 (Ubiquitin-fold modifier-conjugating enzyme 1): implicated via orthology, IEA based on UFC1 (Hsa), Ufc1 (Dme)

Disease: neurodevelopmental disorder with spasticity and poor growth
An autosomal recessive intellectual developmental disorder characterized by axial hypotonia, delayed psychomotor development, poor feeding, and failure to thrive with onset in early infancy that has material basis in homozygous mutation in the UFC1 gene on chromosome 1q23.
Identifier: DOID:0070421
Synonyms: NEDSG; UFC1-RELATED CONDITION
Parent terms: is a autosomal recessive intellectual developmental disorder; is a Growth Disorders; is a Muscle Spasticity
